Phenotype: circadian sleep/wake cycle, sleep
Species: Danio rerio
Database: ZFIN single-gene phenotypes, by affected structure or process
Description: The part of the circadian sleep/wake cycle where the organism is asleep.
Identifier: GO:0050802
Parent terms: is a circadian sleep/wake cycle process; is a sleep
Aspect: biological process

Genes whose perturbation gives this phenotype (8):
- npy (neuropeptide Y): (decreased duration) npy<ct811/ct811> (AB/TL) ZDB-PUB-171212-4
- dbh (dopamine beta-hydroxylase (dopamine beta-monooxygenase)): (increased occurrence) dbh<ct806/ct806> (AB/TL) ZDB-PUB-171212-4
- pigq (phosphatidylinositol glycan anchor biosynthesis, class Q): (increased duration) AB/TL + CRISPR1-pigq ZDB-PUB-230107-6
- kcnh4a (potassium voltage-gated channel subfamily H member 4a): (decreased duration) kcnh4a<biu8/biu8> ZDB-PUB-151002-1
- ints1 (integrator complex subunit 1): (decreased rate of occurrence) ints1<tlv13/tlv13> ZDB-PUB-240828-5; (decreased rate of occurrence) ints1<tlv14/tlv14> ZDB-PUB-240828-5
- hcrtr2 (hypocretin receptor 2): (disrupted) hcrtr2<hu2098/hu2098> ZDB-PUB-071023-9; (decreased duration) hcrtr2<hu2098/hu2098> ZDB-PUB-071023-9
- nr3c2 (nuclear receptor subfamily 3, group C, member 2): (decreased duration) nr3c2<ct867/ct867> (AB/TL) ZDB-PUB-190810-11
- aanat2 (aralkylamine N-acetyltransferase 2): (decreased duration) aanat2<ct801/ct801> ZDB-PUB-150311-4
